Organism: Homo sapiens
Source: Enrichr library Rummagene signatures
Set type: gene sets mined from supplementary tables of open-access papers
Resource: https://rummagene.com/

Labelled up (408):
TP53INP1, HYCC2, FCHO2, PHLPP1, CASS4, RHOB, RPS6KA2, SPNS3, TIAM2, FOS, CLEC9A, MACROD2, SIGLEC11, VCPKMT, PCDH9, KATNBL1, MYADM, AQP9, P2RY13, TNFRSF10B, SIGLEC10, CCR3, AVIL, MEFV, INKA2,
IPMK, ABHD5, CXCL2, MME, CXCL3, IL13RA1, ZNF117, ALOX15, MAP7, IL34, SLC12A6, PIGX, P2RY2, CCNJL, CREBRF, RPGRIP1, KCNH8, PPM1J, HDAC9, ST6GALNAC2, F2RL1, SPAG9, ZBTB34, FAAH, CEP43,
GAB1, RRM2B, KRT23, ARHGAP26, AFF3, ZBTB18, PPP1R3B, TMEM273, IQSEC2, ACSM3, OLIG2, OGFRL1, ENHO, TM6SF1, ZNF718, HS3ST1, STXBP5, TMEM45B, EPHB1, ZNF726, SMIM10, ADGRE2, ARRDC3, RNF141, SULF2,
IRAG2, PLIN5, CD302, CMTM2, RASSF3, ZFYVE16, SLC45A3, SMIM10L2A, CXCR1, MS4A2, KDM6B, JAML, ZFP36L2, CAMK1, RUNX2, CACNG8, ARAP3, TCTN1, KLHL14, OSGIN2, SIRPA, CEP19, IRAG1, CACNA2D3, SLC19A1,
SSBP2, ATP2B1, TEK, SLC4A3, CHST7, REPS2, SIGLEC16, BOD1L1, ADAM23, PROK2, EPN2, TMCC3, HTR3A, HRH4, CACNB4, NUMB, PPP3CA, GATA2, SIGLEC5, TMCC1, MANSC1, PRSS33, RP2, B3GNT5, MEGF6,
TIGD3, F11R, ACOT11, PLEKHG3, MOB3B, N4BP3, IL2RA, MAP3K21, CACNA1D, PLB1, ZNF90, LMTK1, CBX7, NHS, SGK1, AJAP1, RNASET2, IGF1R, PLEKHA7, TLR6, CD300LB, TNFRSF10C, FCRL2, CDK15, GCM1,
RELL1, GRAMD1C, C5AR1, TXNIP, KCTD15, PELI2, NDRG2, DRC12, AMPD2, CLK1, NHSL2, OSBPL1A, MYBPH, GAB4, CD93, SPRY1, PPP4R1, HIPK3, PPM1H, TECPR2, DTX4, CD46, TRIB1, GPX3, RAB36,
LARGE2, CD163, P2RX6, TSPEAR, FAM131B, COL9A2, MADCAM1, TLE3, PMP22, CRACDL, TRPM6, DEF8, ZFP28, ZNF595, CSF2RB, RALGPS2, CPPED1, CNTNAP3C, PTPRS, CCN3, GCNT4, NSUN7, ST8SIA4, RAB11FIP1, FCER2,
GPR34, CCL15, NIBAN1, PRSS41, TGFA, ADGRE5, TSPAN2, PID1, DPEP3, AOC3, ELOVL5, ARHGEF40, GAB2, ADORA3, TNFRSF10A, IRS2, RESF1, MXD1, CNTNAP1, KBTBD7, ST3GAL6, SPP1, CDC42EP2, PAQR7, SLC5A9,
GPR82, ANTXR2, CSF3R, OLIG1, ZNF732, DAPK2, NAMPT, SLC43A2, IL5RA, EEPD1, CYSLTR2, DACH1, PELI1, MMP25, MPZL1, DSC2, TMEM154, TREM1, CD9, PANX2, PLXNA2, TCL1A, RPS6KA5, PKN2, PIK3R6,
CLEC7A, PLXNC1, LIN7A, TMEM71, PDZD4, DGAT2, LMBRD1, CAMK1D, SPOPL, TMEM252, REM2, RICTOR, FNDC11, SIAH1, RTN1, VLDLR, ITGA5, SNRK, DLEU7, ZNF697, RPGR, ZNF490, IL1RAP, ATG16L2, LSMEM1,
AOC2, MBOAT7, GNG7, ZNF711, CXCL1, DOCK5, ZNF516, SIGLEC14, EML6, MAK, ZNF716, GPR162, CHST15, DUSP1, ZNF608, DNASE1L3, IL1R2, CCPG1, PHF24, EEF2K, HEY1, SLC29A1, ZNF728, CCDC170, SORL1,
CFAP92, RNASE6, MPZL3, ID3, PTGDR2, TNFRSF21, KLF7, HAL, ABCA5, HDC, PLAAT5, SLC15A4, PYROXD2, ZFP36L1, EPHA4, DUSP6, DPEP2, ENTPD1, PDE3B, KIT, ARRDC4, ZSCAN18, PTAFR, RORC, NIBAN3,
GFRA2, CPA3, BAZ2B, ADGRD1, FRY, ENTPD2, STX3, GPR183, CNTNAP3B, JMJD1C, TLR4, DAAM2, TNFRSF10D, ALPL, PTGS2, SLC6A6, TMEM65, FBXL13, FNIP1, SH3BP4, CCL23, PRKAR1A, KBTBD11, WLS, MAP3K1,
SDK2, SMPD3, MSL1, RGS2, CXCR2, BASP1, FCER1A, FCGR2A, PPM1F, CD101, EGLN1, BAIAP3, GNAQ, MARCKS, RAB44, C5AR2, TSPAN13, CCR4, ZNF708, CNTNAP3, PLCB1, STK38L, STEAP4, FCRL1, KIAA0319,
BACH1, TMOD2, THBS4, IL1R1, IFRD1, TET2, RFX2, CACNG6, SRGAP3, CCDC191, OSBPL10, TEC, GARIN1A, FCGRT, MAPRE3, OTX1, SVIL, GAPT, THBD, SERPINF1, TPPP, ADAM8, SLC45A4, NXPH4, JAG1,
CFAP45, COL18A1, TSC22D3, FAM174A, NLGN3, AGO4, CCNG2, SMIM10L2B

Gene list: PMC8965071-Table 5.xlsx-DEG PCG Up In nondiseased-PCG mRNA
Study: PMC8965071
